torso signaling pathway
Drosophila melanogaster, Gene Ontology annotations

The series of molecular signals initiated by an extracellular ligand binding to torso (a receptor tyrosine kinase) on the surface of a target cell, and ending with the regulation of a downstream cellular process, e.g. transcription.

Identifier: GO:0008293
Synonyms: torso signalling pathway
Parent terms: is a cell surface receptor protein tyrosine kinase signaling pathway
Aspect: biological process
Evidence codes: IDA direct assay; IEP expression pattern; IGI genetic interaction; IMP mutant phenotype

Genes annotated directly (22):
- Shc (SHC-adaptor protein): involved in, IGI with tor PMID:10882065
- Dsor1 (Downstream of raf1): involved in, IGI with rl PMID:10511556; IMP PMID:28166211; IGI with tor PMID:8381718; IGI with tor PMID:9136016
- trk (trunk): involved in, IDA PMID:11290307; IGI with Raf PMID:20008569; IGI with tor PMID:2560750; IDA PMID:28087630; 3 more
- Ptth (Prothoracicotropic hormone): involved in, IMP PMID:19965758; IDA PMID:28087630
- Raf (Raf oncogene): involved in, IMP PMID:15723799; IMP PMID:20008569; IMP PMID:7720074; IGI with tor PMID:8381718; 4 more
- bcd (bicoid): involved in, IMP PMID:10603346; IMP PMID:11493547
- dos (daughter of sevenless): involved in, IGI with tor PMID:10882065; IMP PMID:8681385
- Sos (Son of sevenless): involved in, IMP PMID:7720074; IGI with tor PMID:8384582; IMP PMID:8458578
- Rap1 (Rap1 GTPase): involved in, IMP (part of torso signaling pathway) PMID:15723799
- cnk (connector enhancer of ksr): involved in, IMP PMID:9927462
- ksr (kinase suppressor of ras): involved in, IMP PMID:8521512
- gro (groucho): involved in, IGI with tor PMID:18216172; IMP PMID:21683597
- clos (closca): involved in, IGI with tor PMID:20457146
- rl (rolled): involved in, IGI with Dsor1 PMID:10511556; IEP PMID:28166211; IGI with tor PMID:8124723; IEP PMID:9882506
- fs(1)N (female sterile (1) Nasrat): involved in, IMP PMID:11959840; IMP PMID:9510028
- cic (capicua): involved in, IGI with tor PMID:10652276; IMP PMID:17255944; IDA PMID:23048183
- csw (corkscrew): involved in, IMP PMID:10882065; IGI with tor PMID:1638629; IGI with Raf PMID:1638629; IGI with tor PMID:8598287; 2 more
- fs(1)M3 (female sterile (1) M3): involved in, IMP PMID:11959840; IMP PMID:9510028
- tsl (torso-like): involved in, IMP PMID:17595301; IMP PMID:23094137; IGI with tor PMID:2385293; IDA PMID:28087630; 3 more
- Ras85D (Ras oncogene at 85D): involved in, IMP PMID:15723799; IMP PMID:20008569; IGI with tor PMID:2554148; IMP PMID:7720074; 3 more
- drk (downstream of receptor kinase): involved in, IGI with Shc, dos PMID:10882065; IMP PMID:7720074; IDA PMID:9885560
- tor (torso): involved in, IGI with rl PMID:10511556; IMP PMID:1333890; IGI with Raf PMID:20008569; IGI with tsl PMID:2385293; 8 more
